protein mislocalized to nucleus during mitotic interphase
Schizosaccharomyces pombe, PomBase single-locus phenotype annotations

A cell phenotype in which a protein that is not normally found in the nucleus is observed there during interphase of a mitotic cell cycle.

Identifier: FYPO:0005000
Synonyms: ectopic protein localization to nucleus during mitotic interphase; protein mislocalised to nucleus during interphase during vegetative growth; protein mislocalised to nucleus during mitotic interphase; protein mislocalized to nucleus during interphase during vegetative growth; protein mislocalized to nucleus during interphase of mitotic cell cycle
Parent terms: is a protein mislocalized to nucleus during vegetative growth

Genes whose perturbation gives this phenotype (1):
- cut1 (separase): cut1(1-260) (partial_amino_acid_deletion, Not assayed or wild type, microscopy) PMID:9635190
